# Decreased regulatory T cell proportion

Organism: Homo sapiens
Source: Human Phenotype Ontology gene annotations

Abnormal decrease of the regulatory (Treg) CD4+ T cell subpopulation, commonly characterized by the CD127lowCD25hi phenotype, with the optional additional positivity for FoxP3, measured as percentage of total CD4+ T cells in the blood, compared to a reference range for a given sex and age-group.

Genes with this phenotype in their diseases (4):
- CARD11 (caspase recruitment domain family member 11): severe combined immunodeficiency due to CARD11 deficiency (OMIM:615206, 1/1)
- CTNNBL1 (catenin beta like 1): immunodeficiency 99 with hypogammaglobulinemia and autoimmune cytopenias (OMIM:619846, 1/1)
- IL2RA (interleukin 2 receptor subunit alpha): immunodeficiency due to CD25 deficiency (OMIM:606367, 1/1)
- PIK3CG (phosphatidylinositol-4,5-bisphosphate 3-kinase catalytic subunit gamma): immunodeficiency 97 with autoinflammation (OMIM:619802, 1/1)

Identifier: HP:0020113
Synonyms: Decreased proportion of CD4+CD25+ regulatory T cells; Decreased proportion of CD4+CD25+ Treg cells; Decreased proportion of regulatory T cells; Reduced proportion of CD4+CD25+ regulatory T cells
Parent terms: is a Abnormal regulatory T cell proportion
